GOBP_REGULATION_OF_TOLERANCE_INDUCTION
Homo sapiens, MSigDB 2026.2.Hs, GO biological process

regulation of tolerance induction

Exact source: GO:0002643

Members (16):
- IRAK3 (interleukin 1 receptor associated kinase 3)
- FOXP3 (forkhead box P3)
- LILRB2 (leukocyte immunoglobulin like receptor B2)
- HLA-G (major histocompatibility complex, class I, G)
- BTLA (B and T lymphocyte associated)
- NR5A2 (nuclear receptor subfamily 5 group A member 2)
- HLA-B (major histocompatibility complex, class I, B)
- HAVCR2 (hepatitis A virus cellular receptor 2)
- HMGB1 (high mobility group box 1)
- TGFBR2 (transforming growth factor beta receptor 2)
- PHLPP1 (PH domain and leucine rich repeat protein phosphatase 1)
- IL2RA (interleukin 2 receptor subunit alpha)
- CLC (Charcot-Leyden crystal galectin)
- TNFRSF14 (TNF receptor superfamily member 14)
- LILRB4 (leukocyte immunoglobulin like receptor B4)
- FOXJ1 (forkhead box J1)
